Organism: Homo sapiens
Source: CellMarker 2.0
Tissue: Molar
Condition: normal

Marker genes (1):
- CCL3 (C-C motif chemokine ligand 3): experiment (PMID 34600587)

Cell type: Macrophage, Molar
Cell Ontology: CL:0000235
Papers: A single-cell interactome of human tooth germ from growing third molar elucidates signaling networks regulating dental development. Cell & bioscience 2021 (PMID 34600587)
